# Pentose phosphate pathway

Organism: Mus musculus
Source: PANTHER Pathway, Enrichment Map gene sets
Note: members projected from human orthologs

Genes (8):
Rpia, Gpi1, Hk2, Taldo1, Tkt, Hk1, Pgd, Hkdc1

Identifier: P02762
